Structure: anal fin lepidotrichium
Species: Danio rerio
Database: Alliance of Genome Resources curated wild-type expression
Description: Lepidotrichium which is part of the anal fin.
Identifier: ZFA:0001421
Synonyms: anal fin lepidotrichia; anal fin ray
Parent terms: is a lepidotrichium; part of anal fin skeleton
Child terms with annotated genes: branched anal fin ray (1)
Aspect: zebrafish anatomy

Genes expressed here (6):
- bmp4 (bone morphogenetic protein 4): (Larval:Days 7-13, RNA in situ) PMID:17948314
- chrd (chordin): (Larval:Days 7-13, RNA in situ) PMID:17948314
- dlx5a (distal-less homeobox 5a): (Larval:Days 14-20, RNA in situ) PMID:24858471
- evx1 (even-skipped homeobox 1): (Juvenile:Days 30-44, RNA in situ) PMID:21509898
- nog3 (noggin 3): (Larval:Days 21-29, RNA in situ) PMID:17948314
- sox9a (SRY-box transcription factor 9a): (Juvenile:Days 30-44, RNA in situ) PMID:31100023

Further genes annotated to more specific terms (1):
adamts9
